microRNA set: survivin complex (GO:1990713)
Species: Homo sapiens
Database: miEAA, GO Annotations indirect mature

microRNAs (78):
- hsa-let-7b-5p
- hsa-miR-101-3p
- hsa-miR-10a-5p
- hsa-miR-122-5p
- hsa-miR-1225-3p
- hsa-miR-1226-3p
- hsa-miR-1229-3p
- hsa-miR-1233-3p
- hsa-miR-1247-3p
- hsa-miR-1248
- hsa-miR-1252-3p
- hsa-miR-1301-3p
- hsa-miR-1323
- hsa-miR-135a-5p
- hsa-miR-135b-5p
- hsa-miR-149-5p
- hsa-miR-150-5p
- hsa-miR-16-5p
- hsa-miR-1911-5p
- hsa-miR-195-5p
- hsa-miR-203a-3p
- hsa-miR-2053
- hsa-miR-2113
- hsa-miR-214-3p
- hsa-miR-218-5p
- hsa-miR-26a-1-3p
- hsa-miR-26a-2-3p
- hsa-miR-30c-5p
- hsa-miR-3119
- hsa-miR-3135b
- hsa-miR-335-5p
- hsa-miR-34a-5p
- hsa-miR-3613-3p
- hsa-miR-3622a-3p
- hsa-miR-3622b-3p
- hsa-miR-3652
- hsa-miR-3662
- hsa-miR-3940-3p
- hsa-miR-3943
- hsa-miR-425-5p
- hsa-miR-4297
- hsa-miR-4311
- hsa-miR-4430
- hsa-miR-4469
- hsa-miR-4490
- hsa-miR-4677-3p
- hsa-miR-4679
- hsa-miR-4691-5p
- hsa-miR-4703-3p
- hsa-miR-4716-5p
- hsa-miR-4778-3p
- hsa-miR-4778-5p
- hsa-miR-4797-5p
- hsa-miR-484
- hsa-miR-485-5p
- hsa-miR-494-3p
- hsa-miR-497-5p
- hsa-miR-504-3p
- hsa-miR-542-3p
- hsa-miR-548o-3p
- hsa-miR-552-3p
- hsa-miR-5581-5p
- hsa-miR-636
- hsa-miR-646
- hsa-miR-6511a-3p
- hsa-miR-6511b-3p
- hsa-miR-6749-3p
- hsa-miR-6765-3p
- hsa-miR-6784-3p
- hsa-miR-6792-3p
- hsa-miR-6792-5p
- hsa-miR-6862-3p
- hsa-miR-6875-3p
- hsa-miR-6884-5p
- hsa-miR-6890-3p
- hsa-miR-708-5p
- hsa-miR-93-5p
- hsa-miR-936
